RARG (retinoic acid receptor gamma)
Homo sapiens, ChEA3 tissue library, colon

Content: genes co-expressed with the factor in samples of this tissue

Co-expressed genes (300):
NOB1, FAM241B, ZMYND19, ALKBH2, ZC3HC1, NPM3, ABCF2, HAGHL, PAFAH1B3, SAE1, H2AZ1, TRMT112, RANBP1, ADISSP, AP2M1, PRMT1, TKT, NME1, CDK5, FAM131C, RCC1, TEAD4, NMT1, COPRS, RHOD,
SLC4A2, LRRC42, FTSJ1, GPX4, C1orf216, SPOUT1, JAG2, PKN3, TPD52L2, B4GALT2, FBL, DUSP14, DHX37, EPOP, POLR1C, TP73, SAC3D1, POLR3H, CDC45, UBE2M, PHF13, RPUSD2, ASIC1, CLMB, ERF,
PSMB7, TOP1MT, RTN4R, AGAP3, PRR7, SPINDOC, CHRAC1, FEN1, GNL1, BYSL, POP7, ACD, SHISA4, TUBG1, DBIL5P, MRPL17, IMP4, SLC4A11, RPS2, RP11-5P18.10, ZNF579, PAF1, DSCC1, MRTO4, ZDHHC8,
EIF3I, EMC8, CDCA4, MCM2, GALNT14, MALSU1, TRAP1, PAK6, ZNF777, G6PD, TRAPPC2L, PPP1R14B, DHX30, GTF2H4, CLPB, FDX2, WDR5, MEN1, VARS1, DDX54, UBTD1, PSMC3, DBNDD1, POC1A, NMB,
NCDN, PPP5C, ZNF581, VSIG10L, CA11, TRIP6, OTX1, RRP9, FKBPL, BIRC5, STIP1, RUVBL2, SLC25A22, TIMM44, NOP16, PACSIN3, RANGAP1, KLC2, CBX6, CBX8, SHMT2, RCC2, NOC4L, SAPCD2, CAD,
CCNO, AHSA1, RSL1D1, PSMA7, B3GALT6, TNFRSF12A, COMT, NUP188, SURF2, RAN, PDCD7, PTK7, MAD2L2, CDCA5, MAPK12, AURKB, PTPRU, GNB1L, ANKRD13B, RPL4, ZNF48, ELAC2, POLD2, EBNA1BP2, ATXN7L2,
CTPS1, PEMT, RPP40, GPC1, UTP4, PTDSS2, NT5C3B, LZTS2, IMPDH1, POMGNT2, ARMC6, PHF19, NTAQ1, CDK4, MRGBP, IMPDH2, PLAAT3, PSMD11, RPA2, KIF2C, CCDC137, CCT3, STMN1, PMPCA, FAM86JP,
PDAP1, NXN, TRNP1, KNSTRN, POLE3, SNRPD2, TCF3, CCDC86, BOK, PRC1, PAX9, ATP5MF-PTCD1, ERCC2, PIERCE1, PWP1, PTDSS1, ARID3C, PLK1, GRPEL1, DDX31, TEDC2, SSRP1, TREX2, TFDP1, MEPCE,
BTF3L4P2, MCIDAS, CCDC74B, BBLN, ARVCF, CPOX, ARHGAP23, NUTF2, SOX12, PKMYT1, NR2C2AP, LAGE3, PES1, EPHB4, ATAD3A, ELK1, KEAP1, SMPD4, GIT1, PSMB2, UHRF1, ENTREP3, TRMT10C, NAA10, FDXR,
CTU2, CDR2L, CTXN1, FOXD4, GRWD1, THOP1, ITGB1BP1, PLEKHN1, NAB2, LYAR, METAP2, MND1, PERM1, TAF6L, NAT14, MDFI, HRAS, TUT1, GJC2, HYLS1, CBX3, PPP1R8, CTU1, SF3A3, KLK6,
CPNE7, ANP32A, RAD54L, CDK2, SNRPB, CDCA8, LIG1, CCT6A, GTF3A, PATZ1, REXO2, ERCC3, CCNF, ENTR1, BOP1, MTA2, NTSR1, RUVBL1, CHST14, WDR4, NME2, AEN, WRNIP1, PTPA, RPS5,
RPS6KA4, MTA1, TEX30, CBFB, UTP18, RPL22L1, EXOSC4, CBX2, CCT4, DKC1, CCT7, TRIM28, MEX3D, ELP6, MRPL37, NAA20, UNG, GEMIN4, FAM89A, USP13, LRRC61, CUEDC2, FANCE, FIBP, PYCR1
